Organism: Homo sapiens
Source: DisGeNET, curated associations
Class: Mental or Behavioral Dysfunction

Associated genes (29):
- MECP2 (methyl-CpG binding protein 2): score 0.37; CTD; 1 papers
- NF1 (neurofibromin 1): score 0.34; CTD; 1 papers
- MAPT (microtubule associated protein tau): score 0.32; CTD; 2 papers
- GRIA1 (glutamate ionotropic receptor AMPA type subunit 1): score 0.31; CTD; 1 papers
- PSEN1 (presenilin 1): score 0.31; CTD; 1 papers
- ACHE (acetylcholinesterase (Yt blood group)): score 0.30; CTD; 1 papers
- APOD (apolipoprotein D): score 0.30; CTD; 1 papers
- APP (amyloid beta precursor protein): score 0.30; CTD; 8 papers
- BCL2 (BCL2 apoptosis regulator): score 0.30; CTD; 1 papers
- HMOX1 (heme oxygenase 1): score 0.30; CTD; 1 papers
- HTR1A (5-hydroxytryptamine receptor 1A): score 0.30; CTD; 1 papers
- HTR7 (5-hydroxytryptamine receptor 7): score 0.30; CTD; 1 papers
- IL1B (interleukin 1 beta): score 0.30; CTD; 1 papers
- IL1RN (interleukin 1 receptor antagonist): score 0.30; CTD; 1 papers
- PRKN (parkin RBR E3 ubiquitin protein ligase): score 0.30; CTD; 1 papers
- PDE1B (phosphodiesterase 1B): score 0.30; CTD; 1 papers
- PNOC (prepronociceptin): score 0.30; CTD; 1 papers
- POR (cytochrome p450 oxidoreductase): score 0.30; CTD; 1 papers
- SYP (synaptophysin): score 0.30; CTD; 1 papers
- TH (tyrosine hydroxylase): score 0.30; CTD; 2 papers
- TLR4 (toll like receptor 4): score 0.30; CTD; 1 papers
- TRH (thyrotropin releasing hormone): score 0.30; CTD; 1 papers
- VEGFA (vascular endothelial growth factor A): score 0.30; CTD; 1 papers
- KL (klotho): score 0.30; CTD; 1 papers
- SIGMAR1 (sigma receptor chaperone 1): score 0.30; CTD; 1 papers
- MICU1 (mitochondrial calcium uptake 1): score 0.30; CTD; 1 papers
- SLC17A7 (solute carrier family 17 member 7): score 0.30; CTD; 1 papers
- SLC17A6 (solute carrier family 17 member 6): score 0.30; CTD; 1 papers
- CAMKMT (calmodulin-lysine N-methyltransferase): score 0.30; CTD; 1 papers

Disease: Learning Disabilities
UMLS: C0751265
